Organism: Xenopus laevis
Source: Gene Ontology annotations
Aspect: biological process
Evidence codes: ISS sequence or structural similarity

Genes annotated directly (1):
- hormad1.S (HORMA domain containing 1 S homeolog): acts upstream of or within, ISS

GO term: meiotic sister chromatid cohesion
The cell cycle process in which sister chromatids of a replicated chromosome are joined along the entire length of the chromosome during meiosis.
Identifier: GO:0051177
Parent terms: is a sister chromatid cohesion
